Organism: Homo sapiens
Source: PathWhiz, Enrichment Map gene sets

Genes (17):
JUN PLCG1 EPOR MAP2K1 HRAS SHC1 RAF1 FOS MAPK3 SOS1 GRB2 JAK2 STAT5A PTPN6 MAPK8 ELK1 EPO

Pathway: EPO Signaling Pathway
Identifier: PW070692
